Norovirus GII/Hu/HKG/2013/GII.4/CUHK-NS-141 ORF1
Homo sapiens, Enrichr library Virus-Host PPI P-HIPSTer 2020

Set type: human proteins that interact, or are predicted to interact, with a virus or viral protein
Resource: http://phipster.org/

Genes (47):
- GRB2 (growth factor receptor bound protein 2)
- LILRB1 (leukocyte immunoglobulin like receptor B1)
- BRCA1 (BRCA1 DNA repair associated)
- CTNNB1 (catenin beta 1)
- F2 (coagulation factor II, thrombin)
- FN1 (fibronectin 1)
- YWHAB (tyrosine 3-monooxygenase/tryptophan 5-monooxygenase activation protein beta)
- PRSS1 (serine protease 1)
- TAP2 (transporter 2, ATP binding cassette subfamily B member)
- HSP90AA1 (heat shock protein 90 alpha family class A member 1)
- EGFR (epidermal growth factor receptor)
- TERF1 (telomeric repeat binding factor 1)
- BAG3 (BAG cochaperone 3)
- CSNK2A1 (casein kinase 2 alpha 1)
- TP53 (tumor protein p53)
- STAT1 (signal transducer and activator of transcription 1)
- VCP (valosin containing protein)
- YWHAE (tyrosine 3-monooxygenase/tryptophan 5-monooxygenase activation protein epsilon)
- TERF2 (telomeric repeat binding factor 2)
- ESR1 (estrogen receptor 1)
- CD8A (CD8 subunit alpha)
- ELAVL1 (ELAV like RNA binding protein 1)
- CDK2 (cyclin dependent kinase 2)
- YWHAQ (tyrosine 3-monooxygenase/tryptophan 5-monooxygenase activation protein theta)
- AP2A1 (adaptor related protein complex 2 subunit alpha 1)
- SUMO2 (small ubiquitin like modifier 2)
- EP300 (EP300 lysine acetyltransferase)
- NPM1 (nucleophosmin 1)
- HSP90AB1 (heat shock protein 90 alpha family class B member 1)
- CUL3 (cullin 3)
- SRC (SRC proto-oncogene, non-receptor tyrosine kinase)
- EZR (ezrin)
- TRIB3 (tribbles pseudokinase 3)
- CBX5 (chromobox 5)
- YWHAG (tyrosine 3-monooxygenase/tryptophan 5-monooxygenase activation protein gamma)
- PFAS (phosphoribosylformylglycinamidine synthase)
- SFN (stratifin)
- VCAM1 (vascular cell adhesion molecule 1)
- STAT3 (signal transducer and activator of transcription 3)
- TRAF2 (TNF receptor associated factor 2)
- SQSTM1 (sequestosome 1)
- CALR (calreticulin)
- ATM (ATM serine/threonine kinase)
- CUL1 (cullin 1)
- YWHAH (tyrosine 3-monooxygenase/tryptophan 5-monooxygenase activation protein eta)
- ABL1 (ABL proto-oncogene 1, non-receptor tyrosine kinase)
- YWHAZ (tyrosine 3-monooxygenase/tryptophan 5-monooxygenase activation protein zeta)
